Phenotype: neuron fate commitment
Species: Danio rerio
Database: ZFIN single-gene phenotypes, by affected structure or process
Description: The process in which the developmental fate of a cell becomes restricted such that it will develop into a neuron.
Identifier: GO:0048663
Synonyms: neuron lineage restriction; neuronal lineage restriction
Parent terms: is a cell fate commitment; part of neuron differentiation
Child terms with annotated genes: photoreceptor cell fate commitment (1); neuron fate determination (1); neuron fate specification (7); inner ear receptor cell fate commitment (1); ventral spinal cord interneuron fate commitment (4)
Aspect: biological process

Genes whose perturbation gives this phenotype (1):
- nkx6-1 (NK6 homeobox 1): (disrupted) AB + MO1-nkx6.1 ZDB-PUB-041006-4

Further genes annotated to more specific terms (8):
- evx1 (even-skipped homeobox 1)
- evx2 (even-skipped homeobox 2)
- fzd8a (frizzled class receptor 8a)
- hes4 (hes family bHLH transcription factor 4)
- mib1 (MIB E3 ubiquitin protein ligase 1)
- prdm12b (PR domain containing 12b)
- ptpro (protein tyrosine phosphatase receptor type O)
- racgap1 (Rac GTPase activating protein 1)
